# CKB

Organism: Homo sapiens
Source: miEAA, NPInter mature

microRNAs (35):
hsa-miR-2278, hsa-miR-3168, hsa-miR-205-3p, hsa-miR-338-3p, hsa-miR-15b-3p, hsa-miR-324-3p, hsa-miR-4277, hsa-miR-15a-3p, hsa-miR-744-3p, hsa-miR-654-3p, hsa-miR-922, hsa-miR-342-3p, hsa-miR-497-3p, hsa-miR-103a-2-5p, hsa-miR-34a-3p, hsa-miR-214-3p, hsa-miR-2116-3p, hsa-miR-3120-3p, hsa-miR-1258, hsa-miR-4291, hsa-miR-27b-3p, hsa-miR-4310, hsa-miR-16-1-3p, hsa-miR-541-3p, hsa-miR-424-3p,
hsa-miR-761, hsa-miR-27a-3p, hsa-miR-107, hsa-miR-618, hsa-miR-1972, hsa-miR-195-3p, hsa-miR-346, hsa-miR-675-3p, hsa-miR-139-3p, hsa-miR-200c-3p
